Organism: Danio rerio
Source: FishEnrichr library GO Biological Process 2018
Set type: genes annotated to a Gene Ontology biological process

Genes (10):
golph3, golph3l, sec31b, sec13, sec31a, atp11a, si:dkey-211e20, si:dkey-27b3, atp8a1, atp11c

Set: Golgi vesicle budding (GO:0048194)
